Organism: Homo sapiens
Source: ChEA3, GTEx co-expression library
Content: the 300 genes whose expression follows the factor's most closely across GTEx samples

Co-expressed genes (300):
ZNF221, ZNF45, ZSCAN20, ZNF234, ZNF283, ZNF224, ZNF625, PAXIP1-AS2, KLHL9, MTERF1, CHAMP1, UTP23, KIAA1586, PGBD4, ZNF155, ZNF845, METTL18, ZNF699, TRPM7, ZNF84, ZSCAN23, ZNF619, ZNF557, MED1, POMK,
ALG10, ZNF790, ALG11, ALG10B, ZCCHC9, ZNF322, ZNF28, TAF1A, ZSCAN12, ZNF284, ZNF623, ZNF670-ZNF695, ZNF180, AASDH, ZNF674, ZNF813, TEFM, MGAT2, PUS7L, ETAA1, ZNF765, ZNF816, MTX3, BCDIN3D, ZNF665,
FASTKD3, PRIMPOL, SLX4IP, ZFP82, NANP, SMG8, ZBTB6, ZNF417, CYB5R5, ZNF616, DBR1, ZNF501, TAF2, ZKSCAN7, ZNF354C, CASP8AP2, ZNF527, WDCP, ZNF268, RAB3GAP2, POP1, ZNF175, ZNF227, LINC00630, RAD50,
ZNF286A, ZNF850, EXO5, GTF2H2C, VIRMA, SIKE1, ZNF567, GOPC, RECQL, ZNF253, ZNF669, ZNF132, QNG1, WDR89, ZNF337-AS1, SKP2, FBXO22, ZIK1, RIOK2, GTPBP10, FANCB, ZNF597, POLH, KTI12, UXT-AS1,
ZNF235, MTDH, HCG25, TNPO1, BTN2A3P, ZNF484, ZNF14, ZNF32-AS2, CENPBD1P, CDC23, SLFN12, MBTPS2, ANAPC1, SLC7A6OS, IGF2BP3, FBXO5, POGLUT2, ZNF805, DSCC1, TYW3, ZC3HAV1L, EDA2R, DCAF17, EIF2AK4, FAM133B,
SAAL1, ZNF260, METTL15, DPH5, DHX33, POLK, ZNF773, YY2, WDR75, PPAT, ZNF223, WDR36, ZNF490, TIGD6, PUS10, ZNF347, ERCC8, GCC2-AS1, STAM-DT, LNCTAM34A, TICAM2, FAM156B, BAZ1B, PROX2, ZNF718,
SRSF10, ZFP30, ZNF550, SLC30A6, ASCC3, ZNF26, ZNF17, TMCC1-DT, BBS10, SPIN3, OBI1, ICE1, ZNF852, ZNF197, ZNF112, ZCCHC4, ZNF701, GTF2H3, WASHC4, HAUS1, RIMOC1, CWC22, THAP1, C6orf120, ZNF530,
LYSMD3, ZKSCAN3, NUP37, AP3M1, ZCCHC7, GTF3C3, C4orf46, INTS2, ZNF614, PSMD5, DUSP12, THOC2, LCMT2, ZNF780A, PARS2, ZNF480, ZNF485, ZNF572, ZNF724, SMCR8, GAS5-AS1, ARSK, FSAF1, OSGEPL1, RMND1,
ZXDA, TRIM56, BORA, ZNF566, STAT1, ZNF529-AS1, HEATR6, ZNF397, KIN, SASS6, TRAPPC11, NKAPP1, ZNF491, GTF2E1, ASB7, BRIX1, MED17, ZNF573, SP2-AS1, WDR5B, SNRNP48, NOL8, ELAC1, ZNF696, ZNF570,
PCDHGA11, METTL14, ZZZ3, MAP10, TRAM2, PURPL, ZSCAN21, YTHDF3, ZNF79, PHF6, ZNF264, SHQ1, ZNF383, UBXN7, TMX1, DARS2, ZNF222, RBM45, POT1, NUDT6, WASHC5, DIS3, DENND4A, LIPT1, ZNF785,
RAD54B, TAS2R31, ZFP69B, TGS1, GEMIN6, FCF1, ZNF214, EIF2AK2, SMARCAD1, ICE2, SART3, SCAF11, TMX3, ARL14EP, SEC23IP, FKTN, TIGD7, ZFP69, A1BG-AS1, HEATR1, ZNF286B, FPGT, VESTAR, GPHRB, PCDHGB4,
USP48, ZSWIM3, SLC16A1-AS1, SOCS5, ZSCAN22, RBAK, RBM12B, EXOSC2, PRKDC, USP45, TMEM184C, MCM3AP-AS1, KCTD21-AS1, NOL11, SEC14L1P1, TRIM44, HFE, DEK, ZNF287, SERPINE3, MAP3K7, KRIT1, LATS1, ZFP37, NOC3L

Transcription factor: ZNF225 (zinc finger protein 225)
